Organism: Xenopus laevis
Source: Alliance of Genome Resources disease annotations
Evidence codes: IEA electronic annotation

Associated genes (2):
- gpc4.S (glypican 4 S homeolog): implicated via orthology, IEA based on GPC4 (Hsa)
- gpc4.L (glypican 4 L homeolog): implicated via orthology, IEA based on GPC4 (Hsa)

Disease: Keipert syndrome
A syndrome characterized by craniofacial and digital abnormalities, mild to severe congenital sensorineural hearing loss, and variable learning difficulties that has material basis in hemizygous mutation in the GPC4 gene on chromosome Xq26.2.
Identifier: DOID:0111842
Synonyms: GPC4-RELATED CONDITION; KPTS; nasodigitoacoustic syndrome
Parent terms: is a X-linked recessive disease; is a syndrome; is a Lower Extremity Deformities, Congenital; is a Deafness
